GO term: Rad6-Rad18 complex
Species: Candida albicans SC5314
Database: Gene Ontology annotations
Description: A ubiquitin ligase complex found to be involved in post-replicative bypass of UV-damaged DNA and UV mutagenesis. In S. cerevisiae, the complex contains the ubiquitin conjugating enzyme Rad6 and Rad18, a protein containing a RING finger motif and a nucleotide binding motif. The yeast Rad6-Rad18 heterodimer has ubiquitin conjugating activity, binds single-stranded DNA, and possesses single-stranded DNA-dependent ATPase activity.
Identifier: GO:0097505
Parent terms: is a ubiquitin ligase complex
Aspect: cellular component
Evidence codes: IBA biological aspect of ancestor

Genes annotated directly (1):
- RAD18 (E3 ubiquitin-protein ligase): part of, IBA
